Organism: Canis lupus familiaris
Source: Gene Ontology annotations
Aspect: biological process
Evidence codes: IBA biological aspect of ancestor; IDA direct assay; IEA electronic annotation; ISS sequence or structural similarity

Genes annotated directly (6):
- CYP2U1 (cytochrome P450 family 2 subfamily U member 1): involved in, IBA
- CYP21A2 (cytochrome P450c21): involved in, IEA; ISS; IBA
- CYP3A12 (cytochrome P-450 3A12): involved in, IDA (has input testosterone; has input androst-4-ene-3,17-dione) PMID:10620362; IBA; IEA
- LOC119868939 (cytochrome P450 3A12-like): involved in, IBA; IEA
- LOC119875773 (cytochrome P450 3A12-like): involved in, IBA; IEA
- LOC119876349 (cytochrome P450 3A12-like): involved in, IBA; IEA

Genes annotated directly: involved in, IEA (24):
- CYP27A1 (cytochrome P450 family 27 subfamily A member 1)
- DHCR24 (24-dehydrocholesterol reductase)
- SULT2B1 (sulfotransferase family 2B member 1)
- SRD5A2
- HSD11B2 (hydroxysteroid 11-beta dehydrogenase 2)
- CYP27B1 (cytochrome P450 family 27 subfamily B member 1)
- CYP7B1 (cytochrome P450 family 7 subfamily B member 1)
- HSD17B2 (hydroxysteroid 17-beta dehydrogenase 2)
- SDR9C7 (short chain dehydrogenase/reductase family 9C member 7)
- LOC119874631 (aldo-keto reductase family 1 member D1-like)
- LOC119874618 (aldo-keto reductase family 1 member D1)
- A0A8I3PP56
- STARD5 (StAR related lipid transfer domain containing 5)
- CYP2D6
- RDH16 (retinol dehydrogenase 16)
- CYP1A1 (cytochrome P450 family 1 subfamily A member 1)
- CYP2E1 (cytochrome P450 family 2 subfamily E member 1)
- STARD3 (StAR related lipid transfer domain containing 3)
- SRD5A1
- HSD17B6 (hydroxysteroid 17-beta dehydrogenase 6)
- GBA2 (glucosylceramidase beta 2)
- BDH1 (3-hydroxybutyrate dehydrogenase 1)
- RDH5 (retinol dehydrogenase 5)
- DHRS9 (dehydrogenase/reductase 9)

Further genes annotated to more specific terms (90):
ACAA1 INSIG1 GBA1 SDR42E2 EBP CYP26C1 HSD3B7 APOA1 LIPE SQLE FDXR INSIG2 HMGCR CYP7A1 LOC481634 SLC27A2 HSD17B10 CYP11A1 CYP51A1 CYP46A1 MED1 ABCA5 APOA5 CYP11B1 NSDHL
CYP26B1 ERLIN2 FDPS MVD LSS CYP19A1 HSD3B2 PIP4P1 SOAT1 LBR CYP24A1 LOC102154725 HSD17B7 HSD17B1 FGF23 AADAC TM7SF2 APOB LOC102153215 BAAT DHRS11 ACOX2 ARV1 DHCR7 CYP1A2
FDFT1 HMGCS1 HSD11B1 MVK HSD17B4 CYP39A1 A0A8I3Q042 CYP1B1 ABCA1 SULT1E1 EBPL APOF AKR1C3 SDR42E1 PMVK CLN8 SCAP CYP17A1 CYP27C1 EDNRB ERLIN1 RDH8 A0A8I3PBT3 CHST10 CLN6
IDI1 STAR CYP26A1 HSD17B8 SLC27A5 LOC119865014 TSPO ABCB11 APOA4 G6PD SOAT2 CYP8B1 ANGPTL3 APOE SC5D

GO term: steroid metabolic process
The chemical reactions and pathways involving steroids, compounds with a 1,2,cyclopentanoperhydrophenanthrene nucleus.
Identifier: GO:0008202
Synonyms: steroid metabolism
Parent terms: is a lipid metabolic process
Child terms with annotated genes: steroid biosynthetic process (51); steroid catabolic process (10); bile acid metabolic process (15); C21-steroid hormone metabolic process (19); androgen metabolic process (11); estrogen metabolic process (14); glucocorticoid metabolic process (10); mineralocorticoid metabolic process (2); sterol metabolic process (63); brassinosteroid metabolic process (1); vitamin D metabolic process (4); brexanolone metabolic process (2)
